Gene list: Constitutive Signaling by Ligand-Responsive EGFR Cancer Variants
Species: Homo sapiens
Database: Harmonizome dataset Reactome Pathways 2014
Link: http://www.reactome.org/PathwayBrowser/#/R-HSA-1236382
Set type: pathway

Genes (19):
- NRAS (NRAS proto-oncogene, GTPase)
- PIK3R1 (phosphoinositide-3-kinase regulatory subunit 1)
- SOS1 (SOS Ras/Rac guanine nucleotide exchange factor 1)
- PIK3CA (phosphatidylinositol-4,5-bisphosphate 3-kinase catalytic subunit alpha)
- GRB2 (growth factor receptor bound protein 2)
- SHC1 (SHC adaptor protein 1)
- PLCG1 (phospholipase C gamma 1)
- HSP90AA1 (heat shock protein 90 alpha family class A member 1)
- CDC37 (cell division cycle 37, HSP90 cochaperone)
- CBL (Cbl proto-oncogene)
- GAB1 (GRB2 associated binding protein 1)
- UBB (ubiquitin B)
- KRAS (KRas proto-oncogene, GTPase)
- UBA52 (ubiquitin A-52 residue ribosomal protein fusion product 1)
- EGF (epidermal growth factor)
- UBC (ubiquitin C)
- EGFR (epidermal growth factor receptor)
- HRAS (HRas proto-oncogene, GTPase)
- RPS27A (ribosomal protein S27a)
